GO term: negative regulation of inositol phosphate biosynthetic process
Species: Mus musculus
Database: Gene Ontology annotations
Description: Any process that decreases the rate, frequency or extent of inositol phosphate biosynthesis. Inositol phosphate biosynthetic processes are the chemical reactions and pathways resulting in the formation of an inositol phosphate, 1,2,3,4,5,6-cyclohexanehexol, with one or more phosphate groups attached.
Identifier: GO:0010920
Synonyms: negative regulation of inositol phosphate biosynthesis
Parent terms: is a negative regulation of phosphorus metabolic process; is a regulation of inositol phosphate biosynthetic process; is a negative regulation of carbohydrate metabolic process; is a negative regulation of alcohol biosynthetic process
Regulates: negatively regulates inositol phosphate biosynthetic process
Aspect: biological process
Evidence codes: IEA electronic annotation; ISO sequence orthology

Genes annotated directly (2):
- Plek (pleckstrin): involved in, IEA; ISO
- Prkg1 (protein kinase, cGMP-dependent, type I): involved in, ISO
